# optic nerve morphogenesis (GO:0021631)

Organism: Mus musculus
Source: miEAA, GO Annotations indirect mature

microRNAs (22):
mmu-miR-1192, mmu-miR-1264-3p, mmu-miR-129-5p, mmu-miR-185-5p, mmu-miR-1958, mmu-miR-1962, mmu-miR-204-5p, mmu-miR-26a-5p, mmu-miR-3065-5p, mmu-miR-335-3p, mmu-miR-344g-3p, mmu-miR-3470a, mmu-miR-3473a, mmu-miR-3963, mmu-miR-485-5p, mmu-miR-495-3p, mmu-miR-541-5p, mmu-miR-687, mmu-miR-760-3p, mmu-miR-7b-5p, mmu-miR-879-5p, mmu-miR-882
